negative regulation of developmental growth
Rattus norvegicus, Gene Ontology annotations

Any process that stops, prevents, or reduces the frequency, rate or extent of developmental growth.

Identifier: GO:0048640
Synonyms: down regulation of developmental growth; down-regulation of developmental growth; downregulation of developmental growth
Parent terms: is a negative regulation of growth; is a regulation of developmental growth; is a negative regulation of developmental process
Regulates: negatively regulates developmental growth
Child terms with annotated genes: negative regulation of axon extension (37); negative regulation of multicellular organism growth (16); negative regulation of skeletal muscle tissue regeneration (2); negative regulation of synaptic assembly at neuromuscular junction (1); negative regulation of organ growth (48); negative regulation of skeletal muscle tissue growth (2); negative regulation of collateral sprouting (11); negative regulation of sprouting of injured axon (3); negative regulation of unidimensional cell growth (1); negative regulation of dendrite extension (8); negative regulation of epithelium regeneration (1); negative regulation of cardiac muscle tissue regeneration (2)
Aspect: biological process
Evidence codes: ISO sequence orthology

Genes annotated directly (1):
- Fgfr3 (fibroblast growth factor receptor 3): involved in, ISO

Further genes annotated to more specific terms (122):
- Abhd17a (abhydrolase domain containing 17A, depalmitoylase)
- Actr3 (actin related protein 3)
- Adrb1 (adrenoceptor beta 1)
- Adrb2 (adrenoceptor beta 2)
- Adrb3 (adrenoceptor beta 3)
- Akap1 (A-kinase anchoring protein 1)
- Alms1 (ALMS1, centrosome and basal body associated protein)
- Ankrd26 (ankyrin repeat domain 26)
- Apc (APC regulator of WNT signaling pathway)
- Arhgap4 (Rho GTPase activating protein 4)
- Atg16l1 (autophagy related 16-like 1)
- Atg7 (autophagy related 7)
- Atxn2 (ataxin 2)
- Bbs2 (Bardet-Biedl syndrome 2)
- Bcl11a (BCL11 transcription factor A)
- Cav3 (caveolin 3)
- Ccr5 (C-C motif chemokine receptor 5)
- Cdh1 (cadherin 1)
- Cdk5 (cyclin-dependent kinase 5)
- Cdkl3 (cyclin-dependent kinase-like 3)
- Cdkn1a (cyclin-dependent kinase inhibitor 1A)
- Cdkn1b (cyclin-dependent kinase inhibitor 1B)
- Cfl1 (cofilin 1)
- Cga (glycoprotein hormones, alpha polypeptide)
- Cit (citron rho-interacting serine/threonine kinase)
- Cited2 (Cbp/p300 interacting transactivator with ED-rich tail 2)
- Ctdp1 (CTD phosphatase subunit 1)
- Cxadr (CXADR cell adhesion molecule)
- Dip2b (Dip2 acetate--CoA ligase B)
- Draxin (dorsal inhibitory axon guidance protein)
- Dspp (dentin sialophosphoprotein)
- Dusp10 (dual specificity phosphatase 10)
- Epha7 (Eph receptor A7)
- Fgf13 (fibroblast growth factor 13)
- Foxp1 (forkhead box P1)
- Fstl4 (follistatin-like 4)
- Fxn (frataxin)
- G6pd (glucose-6-phosphate dehydrogenase)
- Gdf15 (growth differentiation factor 15)
- Gja1 (gap junction protein, alpha 1)
- Gnas (GNAS complex locus)
- Gsk3a (glycogen synthase kinase 3 alpha)
- Gsk3b (glycogen synthase kinase 3 beta)
- Hdac2 (histone deacetylase 2)
- Hdac6 (histone deacetylase 6)
- Ifrd1 (interferon-related developmental regulator 1)
- Kcnk2 (potassium two pore domain channel subfamily K member 2)
- Kiaa0319 (KIAA0319 homolog)
- Lgmn (legumain)
- Mag (myelin-associated glycoprotein)
- Map2 (microtubule-associated protein 2)
- Mapk11 (mitogen-activated protein kinase 11)
- Mecp2 (methyl CpG binding protein 2)
- Men1 (menin 1)
- Mir1 (microRNA 1)
- Mir1a-1 (microRNA 1a-1)
- Mir25 (microRNA 25)
- Mir451a (microRNA 451a)
- Mir873 (microRNA 873)
- Mstn (myostatin)
- Mt3 (metallothionein 3)
- Myoz1 (myozenin 1)
- Nog (noggin)
- Nrp1 (neuropilin 1)
- Ntn1 (netrin 1)
- Ostn (osteocrin)
- Pak1 (p21 (RAC1) activated kinase 1)
- Pi16 (peptidase inhibitor 16)
- Plac8 (placenta associated 8)
- Plxna3 (plexin A3)
- Ppara (peroxisome proliferator activated receptor alpha)
- Ptch1 (patched 1)
- Pten (phosphatase and tensin homolog)
- Ptk2 (protein tyrosine kinase 2)
- Ptprs (protein tyrosine phosphatase, receptor type, S)
- Rai1 (retinoic acid induced 1)
- Rbm10 (RNA binding motif protein 10)
- Rbp4 (retinol binding protein 4)
- Rgma (repulsive guidance molecule BMP co-receptor a)
- Rgs2 (regulator of G-protein signaling 2)
- Rgs4 (regulator of G-protein signaling 4)
- Rnf6 (ring finger protein 6)
- Rtn4 (reticulon 4)
- Rtn4r (reticulon 4 receptor)
- Ryk (receptor-like tyrosine kinase)
- Sav1 (salvador family WW domain containing protein 1)
- Sema3a (semaphorin 3A)
- Sema3f (semaphorin 3F)
- Sema3g (semaphorin 3G)
- Sema4f (semaphorin 4F)
- Sema5a (semaphorin 5A)
- Sema6c (semaphorin 6C)
- Sema6d (semaphorin 6D)
- Slc6a4 (solute carrier family 6 member 4)
- Slit1 (slit guidance ligand 1)
- Slit2 (slit guidance ligand 2)
- Socs2 (suppressor of cytokine signaling 2)
- Spag9 (sperm associated antigen 9)
- Spart (spartin)
- Spp1 (secreted phosphoprotein 1)
- Stc2 (stanniocalcin 2)
- Stk3 (serine/threonine kinase 3)
- Stk4 (serine/threonine kinase 4)
- Tbx5 (T-box transcription factor 5)
- Tcf7l2 (transcription factor 7 like 2)
- Tgfbr2 (transforming growth factor, beta receptor 2)
- Tll2 (tolloid-like 2)
- Tnr (tenascin R)
- Tomm70 (translocase of outer mitochondrial membrane 70)
- Tp73 (tumor protein p73)
- Trim46 (tripartite motif-containing 46)
- Ulk1 (unc-51 like autophagy activating kinase 1)
- Ulk2 (unc-51 like autophagy activating kinase 2)
- Vgll4 (vestigial-like family member 4)
- Wnt3 (Wnt family member 3)
- Wnt3a (Wnt family member 3A)
- Wnt5a (Wnt family member 5A)
- Wwc1 (WW and C2 domain containing 1)
- Wwc2 (WW and C2 domain containing 2)
- Wwc3 (WWC family member 3)
- Yy1 (YY1 transcription factor)
- Zfp418 (zinc finger protein 418)
